Organism: Xenopus tropicalis
Source: Gene Ontology annotations
Aspect: biological process
Evidence codes: IEA electronic annotation

Genes annotated directly (1):
- cxcl16 (C-X-C motif chemokine ligand 16): acts upstream of or within, IEA

Further genes annotated to more specific terms (3):
stat4, dapk1, stat1

GO term: response to type II interferon
Any process that results in a change in state or activity of a cell or an organism (in terms of movement, secretion, enzyme production, gene expression, etc.) as a result of an interferon-gamma stimulus. Interferon-gamma is also known as type II interferon.
Identifier: GO:0034341
Synonyms: response to immune interferon
Parent terms: is a response to cytokine; part of innate immune response
Child terms with annotated genes: cellular response to type II interferon (3)
